Gene set: Chromatin modifying enzymes
Species: Homo sapiens
Database: Harmonizome dataset Reactome Pathways 2024
Link: https://reactome.org/PathwayBrowser/#/R-HSA-3247509
Set type: pathway
Association: protein-pathway associations from curated pathways
Measurement: association by literature curation

Genes (238):
ACTB, ACTL6A, ACTL6B, AEBP2, ARID1A, ARID1B, ARID2, ARID4A, ARID4B, ARID5B, ASH1L, ASH2L, ATF2, ATF7IP, ATXN7, ATXN7L3, BRD1, BRD8, BRMS1, BRPF1, BRPF3, BRWD1, CARM1, CCND1, CDK4,
CFL1, CHD3, CHD4, CLOCK, COPRS, CREBBP, DMAP1, DNMT3A, DOT1L, DPY30, DR1, EED, EHMT1, EHMT2, ELP1, ELP2, ELP3, ELP4, ELP5, ELP6, ENY2, EP300, EP400, EPC1, EZH2,
GATAD2A, GATAD2B, GPS2, H2AB1, H2AC1, H2AC11, H2AC12, H2AC14, H2AC18, H2AC20, H2AC21, H2AC25, H2AC4, H2AC6, H2AC7, H2AJ, H2AX, H2AZ2, H2BC1, H2BC11, H2BC12, H2BC13, H2BC14, H2BC15, H2BC17,
H2BC18, H2BC21, H2BC26, H2BC3, H2BC4, H2BC5, H2BC9, H3C15, H3C8, H4C1, HAT1, HCFC1, HDAC1, HDAC10, HDAC2, HDAC3, HDAC8, HMG20B, ING3, ING4, ING5, JADE1, JADE2, JADE3, JAK2,
JMJD6, KANSL1, KANSL2, KANSL3, KAT14, KAT2A, KAT2B, KAT5, KAT6A, KAT6B, KAT7, KAT8, KDM1A, KDM1B, KDM2A, KDM2B, KDM3A, KDM3B, KDM4A, KDM4B, KDM4C, KDM4D, KDM5A, KDM5B, KDM5C,
KDM5D, KDM6A, KDM6B, KDM7A, KMT2A, KMT2B, KMT2C, KMT2D, KMT5A, KMT5B, KMT5C, MBD3, MBIP, MCRS1, MEAF6, MECOM, MORF4L1, MORF4L2, MRGBP, MSL1, MSL2, MSL3, MTA1, MTA2, MTA3,
NCOA1, NCOA2, NCOR1, NCOR2, NFKB1, NFKB2, NSD1, NSD2, NSD3, OGT, PADI1, PADI2, PADI3, PADI4, PADI6, PAX3, PBRM1, PHF2, PHF20, PHF21A, PHF8, PRDM16, PRDM9, PRMT1, PRMT3,
PRMT5, PRMT6, PRMT7, RBBP4, RBBP5, RBBP7, RCOR1, RELA, REST, RIOX2, RPS2, RUVBL1, RUVBL2, SAP130, SAP18, SAP30, SAP30L, SETD1A, SETD1B, SETD2, SETD3, SETD6, SETD7, SETDB1, SETDB2,
SGF29, SMARCA2, SMARCA4, SMARCB1, SMARCC1, SMARCC2, SMARCD1, SMARCD2, SMARCD3, SMARCE1, SMYD2, SMYD3, SUDS3, SUPT20H, SUPT3H, SUPT7L, SUV39H1, SUV39H2, SUZ12, TADA1, TADA2A, TADA2B, TADA3, TAF10, TAF12,
TAF5L, TAF6L, TAF9, TBL1X, TBL1XR1, TRRAP, USP22, UTY, WDR5, WDR77, YEATS2, YEATS4, ZZZ3
